# pex12

Organism: Homo sapiens
Source: Harmonizome dataset GeneRIF Biological Term Annotations
Set type: biological term
Association: gene-biological term associations from literature-supported statements describing functions of genes
Measurement: association by literature curation

peroxisomal biogenesis factor 12. This gene belongs to the peroxin-12 family. Peroxins (PEXs) are proteins that are essential for the assembly of functional peroxisomes. The peroxisome biogenesis disorders (PBDs) are a group of genetically heterogeneous autosomal recessive, lethal diseases characterized by multiple defects in peroxisome function. The peroxisomal biogenesis disorders are a heterogeneous group with at least 14 complementation groups and with more than 1 phenotype being observed in cases falling into particular complementation groups. Although the clinical features of PBD patients vary, cells from all PBD patients exhibit a defect in the import of one or more classes of peroxisomal matrix proteins into the organelle. Defects in this gene are a cause of Zellweger syndrome (ZWS). [provided by RefSeq, Oct 2008] (NCBI Entrez Gene Database, 5193)

Genes (2):
PEX5, PEX12
